colon (non-specific) lesion
Homo sapiens, DisGeNET, all sources

UMLS: C0742597
Class: Disease or Syndrome

Score below 0.1, mostly text-mined (9):
- ERBB2 (erb-b2 receptor tyrosine kinase 2)
- IL5 (interleukin 5)
- KIT (KIT proto-oncogene, receptor tyrosine kinase)
- LGALS3 (galectin 3)
- SMAD3 (SMAD family member 3)
- MYB (MYB proto-oncogene, transcription factor)
- RAG2 (recombination activating 2)
- TP53 (tumor protein p53)
- LACC1 (laccase domain multifunctional purine nucleosidase 1)
